# positive regulation of receptor signaling pathway via JAK-STAT

Organism: Drosophila melanogaster
Source: Gene Ontology annotations
Aspect: biological process
Evidence codes: IDA direct assay; IGI genetic interaction; IMP mutant phenotype; IPI physical interaction

Any process that activates or increases the frequency, rate or extent of the JAK-STAT signaling pathway activity.

Genes annotated directly (15):
- mask (multiple ankyrin repeats single KH domain): involved in, IGI with dome PMID:29848658
- asrij (asrij): involved in, IMP PMID:23972987
- Cdk4 (Cyclin-dependent kinase 4): involved in, IGI with hop PMID:12586062; IGI with upd1, CycD PMID:12586062; IMP PMID:12586062; IPI with Stat92E PMID:12586062
- CycE (Cyclin E): involved in, IGI with hop PMID:12586062
- lin-28 (lin-28): involved in, IMP PMID:30713156
- jumu (jumeau): involved in, IMP PMID:34999256
- BRWD3 (BRWD3): involved in, IGI with upd1 PMID:16094372
- Imp (IGF-II mRNA-binding protein): involved in, IDA PMID:22660319; IGI with lin-28 PMID:30713156
- Prx4 (Peroxiredoxin 4): involved in, IGI with hop PMID:23271054; IGI with Stat92E PMID:23271054; IGI with dome PMID:23271054
- drn (doctor no): involved in, IMP PMID:36861793
- Cdk2 (Cyclin-dependent kinase 2): involved in, IPI with Stat92E PMID:12586062
- p115 (p115): involved in, IGI with Stat92E PMID:37683644
- CycD (Cyclin D): involved in, IGI with upd1, Cdk4 PMID:12586062
- shg (shotgun): involved in, IGI with Stat92E PMID:36120588
- Cnot4 (CCR4-NOT transcription complex subunit 4): involved in, IMP PMID:20624926; IMP PMID:22159038

Identifier: GO:0046427
Synonyms: up regulation of JAK-STAT cascade; up-regulation of JAK-STAT cascade; upregulation of JAK-STAT cascade
Parent terms: is a regulation of receptor signaling pathway via JAK-STAT; is a positive regulation of receptor signaling pathway via STAT
Regulates: positively regulates cell surface receptor signaling pathway via JAK-STAT
